Organism: Homo sapiens
Source: Harmonizome dataset HuGE Navigator Gene-Phenotype Associations
Set type: phenotype
Association: gene-phenotype associations by automated GWAS curation
Measurement: genetic association by text-mining

Genes (39):
IL1A, SFTPD, MUC5AC, MUC5B, FBXO11, CAPN14, BPIFA1, CD14, DOCK1, ADAM12, SCN1B, MECOM, TLR2, TPPP, IL6, KIF7, TLR4, IFNG, SP3, TGFB1, TICRR, PARP1, CDCA7, MBL2, BPIFA3,
SERPING1, GALNT14, SLC11A1, MUC2, TLR9, IL10, PPP2R2D, IL1B, NOS2, TNF, CXCL8, TCERG1L, IL1RN, IL4

Set: Otitis Media
A otitis which involves inflammation of the middle ear. (Human Disease Ontology, DOID_10754)
